# abnormal respiratory tract brush cell morphology

Organism: Mus musculus
Source: Mouse Genome Informatics, Mammalian Phenotype annotations of single-gene genotypes

any structural anomaly in cells characterized by a tuft of blunt, squat microvilli typically found in the respiratory tract

Genes whose perturbation gives this phenotype (1):
- Pou2af2 (POU domain, class 2, associating factor 2): Pou2af2<em1Crva>/Pou2af2<em1Crva> PMID:35576971

Identifier: MP:0014354
Synonyms: abnormal respiratory tract caveolated cell morphology; abnormal respiratory tract fibrillovesicular cell morphology; abnormal respiratory tract multivesicular cell morphology; abnormal respiratory tract tuft cell morphology
Parent terms: is a abnormal respiratory system morphology; is a abnormal brush cell morphology
